Disease: rhinovirus infections
Species: Homo sapiens
Database: Rat Genome Database disease ontology annotations
Description: These are viral diseases caused by a rhinovirus, a non-polio enterovirus of the Picornaviridae family. Rhinoviruses are the most frequent cause of the common cold and are a common viral trigger for asthma attacks.
Identifier: DOID:9009407
Parent terms: is a Enterovirus Infections
Evidence codes: IAGP association of genotype and phenotype; IEP expression pattern

Genes annotated directly (6):
- CDHR3 (cadherin related family member 3): IAGP PMID:39389125; IAGP PMID:39915850 | susceptibility, IAGP PMID:37750685
- TLR2 (toll like receptor 2): severity, IEP PMID:32712204
- TLR4 (toll like receptor 4): severity, IEP PMID:32712204
- TLR7 (toll like receptor 7): susceptibility, IAGP PMID:28403045
- TLR8 (toll like receptor 8): severity, IEP PMID:32712204 | susceptibility, IAGP PMID:28403045
- TLR9 (toll like receptor 9): IEP PMID:32712204
